# autosomal dominant nonsyndromic hearing loss 58

Organism: Homo sapiens
Source: GenCC gene-disease validity submissions

Genes (2):
- PLEK (pleckstrin): limited (autosomal dominant, PanelApp Australia) PMID:19159392 PMID:32337552
- PPP3R1 (protein phosphatase 3 regulatory subunit B, alpha): limited (autosomal dominant, PanelApp Australia) PMID:19159392 PMID:32337552

Identifier: MONDO:0014293
